Gene set: epiboly involved in wound healing
Species: Homo sapiens
Database: Harmonizome dataset GO Biological Process Annotations 2023
Link: http://amigo.geneontology.org/amigo/term/GO_0090505
Set type: biological process
Association: gene-biological process associations from curated gene annotations
Measurement: association by literature curation

Genes (16):
ARHGAP35, CARMIL2, CCNA2, CD151, CD44, CEACAM1, DDR1, FLNA, LCP1, MRTFA, PDCD10, PDPN, RHOA, RHOC, TMEFF2, TOR1A
